Organism: Homo sapiens
Source: TISSUES (Jensen lab), knowledge channel; confidence from 1 to 5
Aspect: BrendaTissueOBO

Genes annotated directly: confidence 4, UniProtKB-RC (46):
A1BG, AFM, AHSG, APLP1, APOC3, APOD, APOE, APOH, APP, BCAN, C4A, CD14, CFH, CFI, CHGA, CLU, CP, CST3, CX3CL1, DAG1, DKK3, F2, HP, HPX, IGF2,
IGFBP2, IGFBP3, IGFBP6, IGFBP7, KNG1, LRG1, OGN, ORM1, ORM2, PCSK1N, PTGDS, SERPINA1, SERPINA7, SERPINC1, SERPINF1, SERPING1, SEZ6L2, SPARCL1, TF, TNR, TTR

Term: subarachnoid space
The space between the arachnoidea mater and the pia mater, containing cerebrospinal fluid and bridged by delicate trabeculae.
Identifier: BTO:0000230
Parent terms: part of spinal column
Child terms with annotated genes: cerebrospinal fluid (45)
